cystadenoma
Xenopus laevis, Alliance of Genome Resources disease annotations

An adenoma that forms a cyst.

Identifier: DOID:2634
Synonyms: cystadenomas; cystoma
Parent terms: is a adenoma; is a Cystic, Mucinous, and Serous Neoplasms
Evidence codes: IEA electronic annotation

Associated genes (1):
- daxx.L (death-associated protein 6 L homeolog): marker via orthology, IEA based on DAXX (Hsa)
